microRNA set: hormone binding
Species: Mus musculus
Database: miEAA, miRPathDB GO Molecular function mature

microRNAs (2):
mmu-miR-503-5p, mmu-miR-664-3p
